# BigH1 (Histone H1 variant BigH1)

Organism: Drosophila melanogaster
Source: ChIP-Atlas target genes
Method: ChIP-seq peaks within 1 kb of the transcription start site, averaged over public experiments; at most 1,000 genes are listed

Genes ranked by mean peak score (968):
ORY, CG43711, MtnA, CG8500, CG17698, CG12581, alpha-Man-IIb, cid, cbc, Tre1, TM4SF, Haspin, JYalpha, Rad17, BigH1, mthl1, SNRPG, dnc, CG11050, SteXh:CG42398, Hexo2, l(3)80Fg, Nepl20, Nepl19, Muc30E,
eEF1alpha1, ERp60, dco, dpr16, Ste12DOR, tay, sgll, CG2993, CG13896, aru, CG4020, Dpit47, Adf1, Ubi-p63E, Roc2, Buffy, Ptpmeg2, Lk6, Sox14, CG5757, CG5098, Sesn, CG46429, CG14100, Ssl1,
Chro, LysX, Aplip1, moody, SK, tefu, Hsc70-4, amn, Sqor, eIF2Bbeta, Ugalt, nebu, HisT, CG9663, tun, CG8249, AnxB10, CG31145, bam, CG3520, CG31431, CG31174, NFAT, Tsp42Ee, Tsp42Ed,
kz, fs(1)K10, Gdap2, Mec2, CG7900, Drat, Cyt-b5, dmpd, yin, out, Karl, CG2930, CG32795, Vha16-1, CG33502, CG32857, CG32500, Bdbt, pHCl-1, PolQ, mrj, CG10165, drongo, HmgZ, CG15399,
ix, CG12384, lolal, w, ph-p, CG3764, Btk, alc, CG8788, CG44286, numb, CG13631, Eip75B, CG31949, CG42514, Zw, CG12643, mRpS23, CenG1A, Tcs5, CHMP2B, Cyp28c1, CG15741, Dif, Tat,
Shc, Fkbp14, CG31021, CG2246, CG8372, CG8360, CG8353, Mtl, Cyp309a1, CG5611, CG11360, bdg, tank, CG12194, Snoo, CG7231, for, Vha68-2, CIA30, CG7601, CG5674, retm, frj, Kah, PNPase,
Gprk2, Ste:CG33247, Ste:CG33243, Ste:CG33239, Ste:CG33237, px, REPTOR, CG11263, Ste:CG33236, capu, fru, SLIRP2, Mkk4, AMPdeam, Elp5, CG1275, mub, step, CG1416, Rme-8, CG11899, nrv1, MFS10, udd, Obp99b,
Cul4, CG18545, amon, Aldh, Apoltp, unc-5, His1:CG33813, His1:CG31617, ro, T48, yem, Ctl2, sea, larp, CG14692, firl, Ire1, Mrm2, ND-20, zf30C, His2B:CG33910, His2B:CG33902, His2B:CG17949, mrt, p38a,
dre4, CG6178, PlexA, Cp38, CG7737, pie, Wdfy2, lace, CG12054, ATPsynC, toc, CG10376, CG10343, mud, CG17834, pico, His4:CG33909, His4:CG33905, His4:CG33903, His4:CG33901, His4:CG33889, His4:CG33887, His4:CG33885, His4:CG33883, His4:CG31611,
His3:CG33866, His3:CG33863, His3:CG33860, His3:CG33857, His3:CG33854, His3:CG33851, His3:CG33848, His3:CG33845, His3:CG33842, His3:CG33839, His3:CG33836, His3:CG33833, His3:CG33830, His3:CG33827, His3:CG33824, His3:CG33821, His3:CG33818, His3:CG33815, His3:CG33812, His3:CG33809, His3:CG33806, His3:CG33803, His3:CG31613, aux, Dis3,
Rrp5, rut, RabGGTa, beta-PheRS, His2A:CG33829, His2A:CG33826, His2A:CG33823, His2A:CG33820, His2A:CG33817, His2A:CG33814, His2A:CG31618, CG2604, NimC4, CG14664, CG9616, CG43693, Poxm, Gs2, CG17544, Sur-8, CG34280, CG34279, Sac1, Psf1, CG3552,
CG3437, CG32318, CG31406, CG43658, CG18622, brm, Arl1, Ste:CG33238, Treh, CG10887, CG10527, ush, Fbl6, Nadk1a, mtSSB, Sarm, pdgy, Pdrg1, Pal1, Flo2, CG32590, CG18549, alien, Try29F, CG18661,
Tg, Pen, cbt, His2B:CG33908, His2B:CG33906, His2B:CG33900, His2B:CG33888, His2B:CG33886, His2B:CG33884, His2B:CG33880, His2B:CG33878, His2B:CG33870, His1:CG33864, His1:CG33849, His1:CG33846, His1:CG33843, His1:CG33840, His1:CG33837, His1:CG33801, Svil, His2A:CG33808, nemy, trio, eas, mdy,
brat, Dlg5, CG4970, PIG-F, Lon, Maf1, Act5C, shn, fl(2)d, CG13339, CG32797, brwl, spir, egh, HmgD, Mef2, CG5510, wde, CG1888, CG12935, p47, Polr2H, HBS1, CG12025, CG11247,
l(2)gd1, Reps, RpL38, PTPMT1, Hrd3, Cul2, gce, Nuak, CG6833, Vps2, Exo84, Atpalpha, ifc, fray, CG7694, CG17141, gish, Rdh1, mars, Rtnl1, Atet, CG32816, ITP, CG11883, pAbp,
pds5, lds, Mppe, Fili, CG3961, CG10445, mtgo, l(2)k10201, Non1, ecd, CG13806, Snp, CG13501, Vps33B, Fur1, CG8635, Src64B, MED21, Ugt303B3, Tpst, CG46311, ZnT49B, InR, CG8778, Hsp70Ba,
Sap-r, Reg-2, PAN3, CG42327, spi, Ste:CG33246, Gmppb, Grip71, Faf2, CG31516, mRpL23, His2B:CG33904, His2B:CG33898, His2B:CG33896, His2B:CG33894, His2B:CG33892, His2B:CG33890, His2B:CG33868, CG9004, prage, cu, bbx, C1GalTA, Tsp5D, Pvr,
chinmo, by, Hr96, EMC6, CG32267, CG14971, CG10962, sty, CG33494, CG8036, Naxd, Lpin, CG14079, Glyp, CG9776, CG14645, ph-d, CG17490, fws, Lamtor3, Gyf, RhoGAP92B, Reg-5, E23, CG42249,
barc, Aef1, CG4496, CG1907, SAK, Cdk12, Atg13, Baldspot, CG9743, bcd, eIF3g1, Trp1, CG33080, fne, Ip6k, pns, CG12091, CG7632, CG11309, ana, Raf, shg, mbc, cpa, Rad51D,
Nup98-96, CG8046, Ptpa, CG9662, CG3744, CG31381, CG11089, rdog, bark, CycD, CG12502, mlt, Mbs, Diap1, Mpcp2, Irk1, CG46310, CG43246, CG42329, sw, Kal1, TER94, M6, CG40045, ImpL2,
CycK, CG46460, CG42354, CG42353, png, Gorab, RpS3A, CG6330, Tina-1, CG8306, CG11961, aos, Rrp40, Eno, mRpL13, CG10602, car, TppII, RPA1, ND-MWFE, Mcm2, Grip84, CG31705, ppk8, Naa40,
Kul, CG18731, Ugt316A1, Sfxn2, chif, CG8034, Fer2LCH, Fer1HCH, Exn, CG33640, GstE13, CG14636, Mal-A5, CG4741, CG13868, Adck1, aqz, Fam92, tou, jar, Chd3, CG33062, CG9184, Ste:CG33245, Ste:CG33244,
RasGAP1, pyx, CG33229, CG5953, CG13306, Abl, CG9030, CG7530, MFS18, CG6891, CG31612, CCKLR-17D3, chn, CG6565, Bdp1, Rabex-5, Rap1, Cyt-c-d, CG31808, CG1635, Mhcl, Jwa, CG33523, stg, nxf4,
CG45544, pes, ThrRS, Patsas, Mad, CG30010, CG16758, CAP, Pu, CG4286, CG32301, CG32017, cnc, Bulli, CG11857, CG10147, sgg, Sik3, CG14837, jigr1, sp3, CG3770, CG15861, ana3, Orct,
CG8839, htk, alt, Stat92E, CG42395, rgn, chb, Ac78C, CG4297, CG2924, CG12567, Rbp1-like, Nepl8, CG33281, CG1827, Gbeta13F, AlkB, mRpL41, gb, bin3, CG8079, CG5815, cact, CG45494, CG45493,
CG45488, CG43784, mRpL48, D19A, CG7386, aay, CG6415, Npc2h, msn, kl-5, RpL8, Hph, cnn, Golgin97, ZnT86D, CheB93b, Hsp70Bb, Rtca, Gapdh2, Dyrk2, CG4199, pkaap, crp, Ste:CG33242, Ste:CG33241,
Elp6, mthl14, E(bx), Dic1, CG4686, CG4572, Best1, His1:CG33831, His1:CG33828, His1:CG33825, His1:CG33822, His1:CG33819, His1:CG33816, His1:CG33810, Boot, MED15, CG43389, baf, Cth, mRpS10, UbcE2H, Crk, CG5254, CG34316, CG1737,
Art3, Osi19, NK7.1, ctrip, Pdp1, ps, Yeti, Tmem18, DUBAI, spri, kay, scramb2, pre-mod(mdg4)-Y, pre-mod(mdg4)-X, pre-mod(mdg4)-W, pre-mod(mdg4)-V, pre-mod(mdg4)-U, pre-mod(mdg4)-E, pre-mod(mdg4)-C, pre-mod(mdg4)-AE, pre-mod(mdg4)-AD, pre-mod(mdg4)-AB, Sk2, CG42340, CG3918,
CG3842, CG34330, CG32196, CG17896, CG17778, mei-41, TH1, Nplp2, wgn, Taf7, Sema5c, RpS28a, Msp300, Mgat2, LPCAT, EMC1, CG2811, Axn, CG12115, CG12057, mRpL3, Syx17, Graf, Chpf, CG41099,
CG13707, Ptpmeg, cwo, Mkp3, kuk, RpS11, Keap1, CG9674, CG7639, CG34417, CG1077, CASK, RpL5, Hnf4, Nelf-A, CG5541, CG34112, CG3337, CG33271, CG33270, MESK4, EMC2B, CG31274, Ptp61F, EMC3,
Dpy-30L1, Fmo-2, CG10139, sgl, Glys, CG8128, G9a, CG3038, DPCoAC, CG5180, CG3638, mor, Zip102B, Sar1, Hel89B, Rnf11, His2A:CG33865, His2A:CG33862, His2A:CG33850, His2A:CG33847, His2A:CG33844, His2A:CG33841, His2A:CG33838, His2A:CG33835, His2A:CG33832,
alpha-Man-Ib, Surf6, Pdhb, CG34268, CG34267, Klp10A, CDK2AP1, magu, imd, Gr97a, Dp1, CG5521, CG31886, CG18011, mei-S332, Vrp1, CG6701, yip2, pnt, ninaE, Pss, kel, PAN2, Lip4, PolE1,
Nubp2, CG44475, CG31999, Act42A, AIMP1, Mitf, Cnx99A, CG9458, CG42857, SLC5A11, Pgk, MED4, Cyp310a1, CG8419, CG14448, Bacc, Argk1, RpL23, Oatp30B, Indy, Ccz1, CG31076, CG31075, CG13531, CG10433,
msl-1, CG10336, CG7879, Tmep, l(2)41Ab, glob1, CG34454, CG34453, CG31091, CG1607, Arc1, H, stw, ND-ASHI, Fum1, CG6511, CG32022, yki, Mf, Gr59d, Gr59c, Gpat4, CG5597, abs, Vha68-1,
mTor, Ptp52F, Lis-1, His2B:CG33882, His2B:CG33876, His2B:CG33874, His2B:CG33872, His1:CG33852, His1:CG33807, His1:CG33804, CHES-1-like, CG14641, CG33290, CG12061, DIP-lambda, chk, CG45092, mamo, arm, Nup107, Hsp27, His4:CG33881, His4:CG33879, His4:CG33877, His4:CG33869,
CG17684, CG12713, pum, CG45492, CG45490, Ste:CG33240, Hydr1, CG8545, CG7367, CG4619, CG18659, scb, gro, asl, alpha-Est7, Gfat1, tplus3b, UQCR-11, Smyd4-4, SkpB, PPO2, CG30046, SkpD, CG14676, usp,
oxt, CG7276, CG7275, CG4313, CG13807, Actn, Smg5, His4:CG33875, His4:CG33873, His4:CG33871, Ance, CG3091, His1:CG33861, His1:CG33858, His1:CG33855, wdb, papi, dgt1, cpo, Pex16, Pex14, Jon99Cii, Jon99Ci, CG3651, CG15706,
Atox1, His4:CG33899, His4:CG33897, His4:CG33895, His4:CG33893, His4:CG33891, Tak1, Prx6c, CG31089, CG15740, lama, CG46456, CG7458, CG12316, C3G, MFS12, His4:CG33907, CG13862, His2A:CG33859, His2A:CG33856, His2A:CG33853, CG32266, CG15864, CG7465, snRNP-U1-C,
gukh, RhoGAP71E, CG7656, Su(var)2-10, Prps, NSD, CG17574, BOD1, Alp10, CG30389, E(Pc), Tob, Cka, CG15279, Tpr2, Lcp65Aa, Cpr65Ax2, Cpr65Ax1
